Compound: STICTIC ACID
Species: Homo sapiens
Database: Probes & Drugs

Targets (19):
- M1AAP: biochemical pActivity 4.56
- FFP: biochemical pActivity 4.6
- TGR: biochemical pActivity 4.7
- PHPT1 (phosphohistidine phosphatase 1): biochemical pActivity 4.66
- MEN1 (menin 1): biochemical pActivity 4.95
- MAPT (microtubule associated protein tau): biochemical pActivity 4.95
- POLB (DNA polymerase beta): biochemical pActivity 5.1
- CASP7 (caspase 7): cellular pActivity 4.35
- HPGD (15-hydroxyprostaglandin dehydrogenase): biochemical pActivity 4.65
- RECQL (RecQ like helicase): biochemical pActivity 4.6
- TDP1 (tyrosyl-DNA phosphodiesterase 1): biochemical pActivity 5.0
- MAP2K6 (mitogen-activated protein kinase kinase 6): biochemical pActivity 4.62
- KDM4E (lysine demethylase 4E): biochemical pActivity 4.65
- ALDH1A1 (aldehyde dehydrogenase 1 family member A1): biochemical pActivity 4.55
- CYP3A4 (cytochrome P450 family 3 subfamily A member 4): biochemical pActivity 4.9
- KMT2A (lysine methyltransferase 2A): biochemical pActivity 4.95
- L3MBTL1 (L3MBTL histone methyl-lysine binding protein 1): biochemical pActivity 4.5
- CASP6 (caspase 6): biochemical pActivity 6.09
- THRB (thyroid hormone receptor beta): biochemical pActivity 4.4
